microRNA set: extracellular matrix structural constituent conferring tensile strength (GO:0030020)
Species: Rattus norvegicus
Database: miEAA, GO Annotations indirect mature

microRNAs (1):
rno-miR-29b-3p
